Organism: Rattus norvegicus
Source: miEAA, GO Annotations indirect mature

microRNAs (15):
rno-miR-10b-5p, rno-miR-338-3p, rno-miR-30c-5p, rno-miR-383-5p, rno-miR-30a-5p, rno-miR-29a-3p, rno-miR-98-5p, rno-miR-376b-5p, rno-let-7d-5p, rno-miR-350, rno-miR-206-3p, rno-miR-124-3p, rno-miR-16-5p, rno-miR-134-5p, rno-miR-190a-5p

microRNA set: regulation of neuron differentiation (GO:0045664)
